Organism: Homo sapiens
Source: Harmonizome dataset DGIdb Drug Targets 2026
Set type: drug
Association: protein-drug associations by data aggregation and curation
Measurement: association by data aggregation

Genes (65):
- MT-CO2 (mitochondrially encoded cytochrome c oxidase II)
- BCAR1 (BCAR1 scaffold protein, Cas family member)
- IGFBP3 (insulin like growth factor binding protein 3)
- ATP2A3 (ATPase sarcoplasmic/endoplasmic reticulum Ca2+ transporting 3)
- IL23R (interleukin 23 receptor)
- ATP2A2 (ATPase sarcoplasmic/endoplasmic reticulum Ca2+ transporting 2)
- PTGES (prostaglandin E synthase)
- PDK1 (pyruvate dehydrogenase kinase 1)
- CACNA2D3 (calcium voltage-gated channel auxiliary subunit alpha2delta 3)
- CASP9 (caspase 9)
- CACNA2D4 (calcium voltage-gated channel auxiliary subunit alpha2delta 4)
- ATP2A1 (ATPase sarcoplasmic/endoplasmic reticulum Ca2+ transporting 1)
- DDIT3 (DNA damage inducible transcript 3)
- CACNB1 (calcium voltage-gated channel auxiliary subunit beta 1)
- CACNB3 (calcium voltage-gated channel auxiliary subunit beta 3)
- CA9 (carbonic anhydrase 9)
- CACNB4 (calcium voltage-gated channel auxiliary subunit beta 4)
- CA12 (carbonic anhydrase 12)
- COL18A1 (collagen type XVIII alpha 1 chain)
- CACNA1E (calcium voltage-gated channel subunit alpha1 E)
- CACNA1A (calcium voltage-gated channel subunit alpha1 A)
- KCNQ3 (potassium voltage-gated channel subfamily Q member 3)
- CACNB2 (calcium voltage-gated channel auxiliary subunit beta 2)
- CACNA2D2 (calcium voltage-gated channel auxiliary subunit alpha2delta 2)
- CDKN1B (cyclin dependent kinase inhibitor 1B)
- GHRL (ghrelin and obestatin prepropeptide)
- EDN1 (endothelin 1)
- KCNQ5 (potassium voltage-gated channel subfamily Q member 5)
- APC (APC regulator of Wnt signaling pathway)
- KCNQ4 (potassium voltage-gated channel subfamily Q member 4)
- CACNA2D1 (calcium voltage-gated channel auxiliary subunit alpha2delta 1)
- ALOX12 (arachidonate 12-lipoxygenase, 12S type)
- KCNQ2 (potassium voltage-gated channel subfamily Q member 2)
- PDPK1 (3-phosphoinositide dependent protein kinase 1)
- CACNA1I (calcium voltage-gated channel subunit alpha1 I)
- CDKN1A (cyclin dependent kinase inhibitor 1A)
- CACNA1G (calcium voltage-gated channel subunit alpha1 G)
- KCNQ1 (potassium voltage-gated channel subfamily Q member 1)
- BGLAP (bone gamma-carboxyglutamate protein)
- MMP9 (matrix metallopeptidase 9)
- CTNNB1 (catenin beta 1)
- CACNA1B (calcium voltage-gated channel subunit alpha1 B)
- CACNA1F (calcium voltage-gated channel subunit alpha1 F)
- HSPA4 (heat shock protein family A (Hsp70) member 4)
- STAT3 (signal transducer and activator of transcription 3)
- CASP3 (caspase 3)
- CACNA1D (calcium voltage-gated channel subunit alpha1 D)
- CACNA1H (calcium voltage-gated channel subunit alpha1 H)
- PLAU (plasminogen activator, urokinase)
- PTGER4 (prostaglandin E receptor 4)
- VEGFA (vascular endothelial growth factor A)
- CACNA1S (calcium voltage-gated channel subunit alpha1 S)
- CACNA1C (calcium voltage-gated channel subunit alpha1 C)
- PTGS2 (prostaglandin-endoperoxide synthase 2)
- PTGS1 (prostaglandin-endoperoxide synthase 1)
- ABL1 (ABL proto-oncogene 1, non-receptor tyrosine kinase)
- PTGER2 (prostaglandin E receptor 2)
- PPARG (peroxisome proliferator activated receptor gamma)
- PIK3CA (phosphatidylinositol-4,5-bisphosphate 3-kinase catalytic subunit alpha)
- RORC (RAR related orphan receptor C)
- BRAF (B-Raf proto-oncogene, serine/threonine kinase)
- CYP3A4 (cytochrome P450 family 3 subfamily A member 4)
- CYP2C9 (cytochrome P450 family 2 subfamily C member 9)
- NFE2L2 (NFE2 like bZIP transcription factor 2)
- AR (androgen receptor)

Gene set: CELECOXIB
Link: https://dgidb.org/results?searchType=drug&searchTerms=CELECOXIB
